Organism: Homo sapiens
Source: Enrichr library BioPlex 2017
Set type: proteins that physically interact with the named protein or belong to its complex
Resource: http://bioplex.hms.harvard.edu/

Genes (10):
- COMTD1 (catechol-O-methyltransferase domain containing 1)
- BCHE (butyrylcholinesterase)
- VASN (vasorin)
- SCN2B (sodium voltage-gated channel beta subunit 2)
- HS2ST1 (heparan sulfate 2-O-sulfotransferase 1)
- ENPP6 (ectonucleotide pyrophosphatase/phosphodiesterase 6)
- CCDC183 (coiled-coil domain containing 183)
- EPHA1 (EPH receptor A1)
- TPTE2 (transmembrane phosphoinositide 3-phosphatase and tensin homolog 2)
- PNKD (PNKD metallo-beta-lactamase domain containing)

Gene set: DIAPH3
